Organism: Bos taurus
Source: Gene Ontology annotations
Aspect: biological process
Evidence codes: IBA biological aspect of ancestor; IEA electronic annotation

Genes annotated directly (6):
- PML (PML nuclear body scaffold): involved in, IEA
- RPS3 (ribosomal protein S3): involved in, IBA
- SP1 (Sp1 transcription factor): involved in, IEA
- TPD52L1 (TPD52 like 1): involved in, IBA; IEA
- TRIM39 (tripartite motif containing 39): involved in, IBA; IEA
- WNT5A (Wnt family member 5A): involved in, IEA

Further genes annotated to more specific terms (46):
CLU, TNFSF15, BCL2L14, WWOX, LTA, STYXL1, TNFSF14, BECN1, NKX3-1, FBXW7, PDCD5, S100A9, TNF, PYCARD, TLR6, PAK2, TRAF2, TNFSF10, TNFSF11, TP53, PPP2R1B, TP53BP1, MYC, RIPK1, LTB,
THBS1, INHBA, LCK, S100A8, BAX, BBC3, TNFRSF12A, NACC2, FADD, SIRT1, PMAIP1, GSDME, BCLAF1, CD40LG, NHERF1, VNN1, DDIT3, BID, RNF183, A0AAF6ZDH4, SFPQ

GO term: positive regulation of apoptotic signaling pathway
Any process that activates or increases the frequency, rate or extent of apoptotic signaling pathway.
Identifier: GO:2001235
Synonyms: positive regulation of apoptotic signalling pathway
Parent terms: is a positive regulation of signal transduction; is a positive regulation of apoptotic process; is a regulation of apoptotic signaling pathway
Regulates: positively regulates apoptotic signaling pathway
Child terms with annotated genes: positive regulation of extrinsic apoptotic signaling pathway (24); positive regulation of intrinsic apoptotic signaling pathway (25)
